Organism: Danio rerio
Source: Gene Ontology annotations
Aspect: molecular function
Evidence codes: IBA biological aspect of ancestor; IEA electronic annotation

Genes annotated directly (1):
- gal3st1b (galactose-3-O-sulfotransferase 1b): enables, IEA; IBA

Genes annotated directly: enables, IEA (4):
gal3st1a, gal3st2, gal3st3, gal3st4

GO term: galactosylceramide sulfotransferase activity
Catalysis of the reaction: 3'-phosphoadenosine 5'-phosphosulfate + a galactosylceramide = adenosine 3',5'-bisphosphate + a galactosylceramidesulfate.
Identifier: GO:0001733
Synonyms: cerebroside sulfotransferase activity; galactosylceramide sulphotransferase activity
Parent terms: is a galactose 3-O-sulfotransferase activity
